ganglion mother cell fate determination (GO:0007402)
Homo sapiens, miEAA, GO Annotations indirect mature

microRNAs (12):
- hsa-miR-548aa
- hsa-miR-548t-3p
- hsa-miR-3148
- hsa-miR-505-5p
- hsa-miR-6124
- hsa-miR-124-3p
- hsa-miR-3120-3p
- hsa-miR-3978
- hsa-miR-7850-5p
- hsa-miR-335-5p
- hsa-miR-548ap-3p
- hsa-miR-545-3p
